Rho-dependent protein serine/threonine kinase activity
Danio rerio, Gene Ontology annotations

Rho GTPase-dependent catalysis of the reaction: ATP + a protein = ADP + a phosphoprotein.

Identifier: GO:0072518
Synonyms: Rho-associated protein kinase activity; ROCK kinase activity
Parent terms: is a protein serine/threonine kinase activity
Aspect: molecular function
Evidence codes: IBA biological aspect of ancestor

Genes annotated directly (2):
- rock2b (rho-associated, coiled-coil containing protein kinase 2b): enables, IBA
- rock1 (Rho-associated, coiled-coil containing protein kinase 1): enables, IBA
